microRNA set: biotin-[acetyl-CoA-carboxylase] ligase activity (GO:0004077)
Species: Mus musculus
Database: miEAA, GO Annotations indirect mature

microRNAs (10):
mmu-miR-3104-3p mmu-miR-691 mmu-miR-223-3p mmu-miR-2861 mmu-miR-743a-3p mmu-miR-452-3p mmu-miR-3091-3p mmu-miR-3473c mmu-miR-743b-3p mmu-miR-344f-5p
